Fontaine progeroid syndrome
Homo sapiens, Rat Genome Database disease ontology annotations

A progeroid syndrome that is characterized by poor growth, abnormal skeletal features, and distinctive craniofacial features with sagging, thin skin, and decreased subcutaneous fat suggesting an aged appearance that is most pronounced in infancy and improves with time and that has material basis in heterozygous mutation in the SLC25A24 gene on chromosome 1p36.

Identifier: DOID:0051067
Synonyms: Congenital Progeroid Syndrome, Petty Type; CRANIOFACIAL DYSOSTOSIS, HYPERTRICHOSIS, HYPOPLASIA OF LABIA MAJORA, DENTAL AND EYE ANOMALIES, PATENT DUCTUS ARTERIOSUS, AND NORMAL INTELLIGENCE; Craniofacial dysostosis, patent ductus arteriosus, hypertrichosis, hypoplasia of labia majora, dental and eye anomalies; Fontaine Progeroid Syndrome; FPS; GCM syndrome
Parent terms: is a patent ductus arteriosus; is a progeria; is a hypertrichosis; is a Growth Disorders; is a Multiple Abnormalities; is a Craniofacial Abnormalities
Evidence codes: IAGP association of genotype and phenotype

Genes annotated directly (1):
- SLC25A24 (solute carrier family 25 member 24): IAGP from ClinVar; IAGP from OMIM; IAGP from ClinVar PMID:25741868; 1 more
